Phenotype: antennal basiconic sensillum ab9
Species: Drosophila melanogaster
Database: FlyBase phenotype annotations (phenotypic class, or the anatomical structure affected)
Description: Small antennal basiconic sensillum innervated by the dendrites of two olfactory receptor neurons, expressing Or69a and Or67b (Couto et al., 2005; Grabe et al., 2016).
Identifier: FBbt:00067022
Parent terms: is a small basiconic sensillum of antennal segment 3

Genes whose perturbation gives this phenotype (1):
- rn (rotund): rn<tod> (female limited, increased number) PMID:24268416
